GO term: electron-transferring-flavoprotein dehydrogenase activity
Species: Drosophila melanogaster
Database: Gene Ontology annotations
Description: Catalysis of the reaction: a ubiquinone + reduced [electron-transfer flavoprotein] = a ubiquinol + H+ + oxidized [electron-transfer flavoprotein].
Identifier: GO:0004174
Parent terms: is a electron transfer activity; is a oxidoreductase activity, acting on the CH-NH group of donors, quinone or similar compound as acceptor
Aspect: molecular function
Evidence codes: IBA biological aspect of ancestor; IEA electronic annotation; IMP mutant phenotype

Genes annotated directly (1):
- Etf-QO (Electron transfer flavoprotein-ubiquinone oxidoreductase): enables, IMP PMID:22580358; IEA; IBA
